Transcription factor: ZNF300 (zinc finger protein 300)
Species: Homo sapiens
Database: ChEA3 tissue library, colon
Content: genes co-expressed with the factor in samples of this tissue

Co-expressed genes (300):
PKIA, NUDT11, WASF3, CHST10, MAGED1, AC009336.19, SV2A, KIF3C, RTL8B, VIM, MSANTD3-TMEFF1, PURG, TFAP2B, ELOVL2, UCHL1, TUB, NRN1, RIMKLB, MYH10, SLAIN1, NACAD, SNAP25, MEX3A, HOXD4, RAI14,
GSPT2, BCAT1, TDRP, MLLT11, CERS1, RIMS4, ELOVL4, PPM1E, NRP2, NAP1L3, PXDN, BNIP3P17, ELAVL2, RTL8C, CRIM1, DCLK2, SYT9, GPC4, MAGED4B, TENM2, POU3F3, FAM219A, BACE1, ZNF423, EDA2R,
DYNC1I2, ARMCX2, TSPAN18, PCDHGB4, ZNF532, LRRN3, STK32B, ADAMTS7, FADS2, AFAP1, RHOBTB1, MPDZ, F2R, TMEFF1, MAGED2, TNFAIP1, FBXL7, SAMD14, CNTNAP1, PCDHGA11, MAP4K4, GLRB, KIRREL1, ERG, INSYN2B,
WASF1, PCDHGB7, CCDC92, KLHL13, NES, ZNF134, ARMCX3, ZNF521, CD99L2, SELENON, RP11-686D22.3, TMX4, ADAM23, RARB, GPRC5B, CTIF, LAMB1, PLS3, RP11-382A20.3, EHD3, PHC1P1, BARHL2, CNN3, SYT11, PCDHGA4,
BNIP3, H2BW2, TUBA1A, PEA15, IL6ST, SALL2, MAP2, FAR2P2, RUSC2, KCNH7, DAB2, TUSC3, CLIP3, ALDH1A1, LAMC1, GJA1, ZC3H7A, PHC1, PCDHGA12, DLGAP4, PCDHB15, APBA2, NTN4, ADCY1, NREP,
GTF2IP6, RPS15AP36, HOXC12, PDPN, NDRG4, LDOC1, ITGB1, CDH4, THBS1, ZNF618, WSB1, TMEM183AP1, APLP2, ENG, TCF7L1, DIPK1B, RP11-501C14.7, STXBP1, TENM3, FIGN, CCDC50, AC006116.27, PLCG1, RP11-281O15.7, RP11-17M15.4,
COL26A1, LL0XNC01-240C2.1, ZNF256, LAMA4, RASGRF2, KCTD12, LIMS1, EPHA8, ZFP28, MTCO2P16, LRRC63, NEFL, POU4F1, RBM11, LOC102724560, MAP4, CCN2, SNRPN, LTBP1, TTYH3, CASP12, CLCN6, CTAG2, TCF4, FN1,
MYCT1, GPM6B, FEZ1, ANKRD50, TEAD2, ARHGAP21, GNG11, RPRM, TGFBR2, C8orf48, CEP170, DCHS1, DEGS1, TIGD7, CKAP4, PCDHB2, DPYSL4, FNDC5, RP11-810K23.10, DENND5A, PCDHGB2, GLP1R, PREX2, FOXC2, PNMA8A,
NRCAM, TMEM35A, CAMKV, LAYN, ALPK3, ADD2, CNRIP1, COL4A2, DCAF5, FMNL2, SHROOM4, KIF5C, GRB10, ZMAT3, OR2H5P, ROBO4, PIEZO2, EDNRB, NF1P7, BMP6, ECSCR, ABLIM3, RP11-810K23.7, CDH5, PIANP,
DLC1, KLHL4, APBB1, FOXG1, DLG4, AR, TIMP2, RPS6KA2, RP11-1012A1.7, PALM2AKAP2, VAT1, RPL13AP5, PAX3, COL4A1, FBXO11, RAB11FIP5, TRPV4, MAGEA6, ARHGEF28, PCBP4, GPR173, PCDHGA2, PCDHGA3, PLPPR3, MMP16,
EFEMP1, TM4SF18, RSU1, NID1, CYB5R3, MAGEL2, GDF3, ANXA5, PEAR1, RP11-536C10.20, NDNF, IRX1, AKT3, AIDA, CDR2, SMAD9, LIX1L, GDF11, SESTD1, RP11-216N14.5, MRPL50P2, VN1R108P, RTL5, CRMP1, MEGF10,
FNDC3CP, SLITRK1, NUDT10, CDH13, OR7M1P, MED12, PCDHGA9, RNF38, TSPYL4, STX2, CCDC184, NF1P4, MAP6, MED15P1, ZNF711, GNS, FAM171A1, SLC7A3, NKAIN4, TDRD10, ESM1, MYEF2, TRIM5, IGFBPL1, LHFPL6
